Compound: etizolam
Species: Homo sapiens
Database: DrugCentral

Targets (7):
- GABRA1 (gamma-aminobutyric acid type A receptor subunit alpha1): pEC50 8.1; ion channel
- GABRA2 (gamma-aminobutyric acid type A receptor subunit alpha2): ion channel
- GABRA3 (gamma-aminobutyric acid type A receptor subunit alpha3): ion channel
- GABRA5 (gamma-aminobutyric acid type A receptor subunit alpha5): ion channel
- GABRB2 (gamma-aminobutyric acid type A receptor subunit beta2): pEC50 8.1; ion channel
- GABRB3 (gamma-aminobutyric acid type A receptor subunit beta3): ion channel
- GABRG2 (gamma-aminobutyric acid type A receptor subunit gamma2): pEC50 8.1; ion channel
